microRNA set: RECQL5
Species: Homo sapiens
Database: miEAA, NPInter mature

microRNAs (7):
hsa-miR-32-3p hsa-miR-548q hsa-miR-2116-3p hsa-miR-218-1-3p hsa-miR-767-3p hsa-miR-636 hsa-miR-760
